EW-18
Homo sapiens, Harmonizome dataset GDSC Cell Line Gene Expression Profiles

Set type: cell line
Association: gene-cell line associations by differential expression of gene across cell lines
Measurement: gene expression by microarray

High expression (230):
XPO7, PFDN5, SIRT4, ZNF12, KBTBD2, UBE2W, HOXB13, CEP290, PUM1, TCP1, GSTM4, NUP205, ATP1A1, YBX1, ZSCAN32, NUP58, CBX8, GOLGA8A, DNAJC2, SECISBP2, NKX2-2, THAP3, CDK20, EIF4H, HOXC11,
YEATS2, MARF1, EP400, SARNP, MTMR6, SYCP1, ZFC3H1, CACNA1I, CORT, HAP1, HOXD10, OTUD3, R3HDM2, EBF2, DLG2, AVL9, CAMK1G, TNKS, CRYGA, PPP2R2A, EXOSC10, NSD3, QTMAN, NEUROD6, AGO3,
SNIP1, CSAD, ATP1B2, LSAMP, CLEC4A, RSBN1, CEACAM21, POU3F1, PRKCB, DLG4, IRS2, PKP1, CCDC25, MTERF1, CACNA1H, ASIC2, LY6H, GYG2, PTPN11, DMTF1, JAKMIP2, BNIP3L, ACACB, CCT4, NRDC,
HOXD11, LARP4, FANCE, MAGEL2, BCL11B, ARHGAP19, GDF9, TSPYL2, UQCRH, RBBP4, ACTR3B, RPL6, PCDH17, NELFA, ZMYM4, ENO1, PTGES3, TAF12, NOL9, FAF1, CACNA1G, CAD, LONRF1, KDM4A, GUCA1A,
RPL11, PAX1, TRAP1, NCKAP1L, RHCE, H2BC7, COPS6, AMPD1, NDUFS5, RFPL1S, ING1, FOXJ3, MRPL22, RABGEF1, INTS12, ALDOA, UTS2, FAT4, DPYSL2, RC3H2, ASGR1, NR0B1, NPY5R, BBS4, UBE4B,
PFKM, TNNI3, INTS11, ASH2L, WDR47, TLR5, LDB2, SRSF4, GABRA5, CUL1, PDS5B, WASL, CLCN6, CITED2, KCNN1, STARD13, KDM1A, HDAC1, PWP2, ZNF263, BNIP3, ZNF3, DYNC2I1, IFT81, PTPN13,
CLK3, UTP11, KHDC4, KNTC1, ACTR6, GNA14, NELL2, GPR20, GSTM2, RLF, TFAP2B, JAK1, TES, NUP93, PPIE, TULP3, ZNF532, ERLIN2, MYL6B, PPP1R8, LRRC47, GNL2, SLC1A6, ARC, ERG,
BNIP1, EIF3H, CEP85, TTC3, CFAP70, POU3F2, LMTK1, ADRB3, ZFP37, KDM3A, G0S2, L3MBTL1, ACTN2, CCK, ENO2, EIF4B, L1TD1, FAM90A1, ZBTB16, RPH3A, CCT6A, ANKRD46, ERI3, DTX2P1-UPK3BP1-PMS2P11, RHD,
GSTM1, NEFH, NOC2L, STRAP, AKAP7, NACA, NRN1, TYW1, DDX23, GLG1, RPL22, CDH8, TRIT1, H2BC21, CSRP1, LSM5, LINC00339, PSMB2, RPL38, ATP2B3, SNRNP35, XPO1, SLC24A3, LILRA6, COXFA4,
SERBP1, RAB3A, CPB2, SMARCD3, IFT56

Low expression (172):
SEC11A, PDE4D, IL16, TMEM9B, CPS1, SEC14L2, ATXN7, NUBPL, ANXA2P3, STK10, ALDH3A1, PLAC1, PDLIM2, PSG9, NME6, FBN2, IFI35, FOXI1, TMEM163, TJP3, DCTD, FLJ21369, PCTP, DNAJB12, GRHL2,
SPAG1, DENND4C, KIF3B, KIN, COPB1, ASL, THOC7, PTPN18, SKIL, NPVF, NEK1, GTF2H3, ZNF484, LRRFIP2, VAMP8, MTRR, ATP4B, DHRS7, MAGEA8, NRIP1, INPP4B, CELF2, FSCN3, RGR, MUC5AC,
IGLL1, FCER1G, SYNPO2, DNASE2, DAPK2, ARFIP1, KIR2DL2, MRPL33, PRKG2, CAMK2A, RHOG, FXYD2, CD34, ADGRG2, GNL3L, ACSBG2, AREG, LUM, EIF2AK3, TALDO1, CLTA, ABCC9, RAI14, B4GALT4, PRSS23,
RRAD, SFMBT1, RTN2, EHD4, AKR1C4, CMTM6, POLR2L, PALLD, DUSP10, KLK11, GUCY1B1, CMKLR2, ADCY10, TARS1, PLA2G4A, SSH3, ILK, SERPINB1, SPAG4, PLK2, ZSCAN16, TRIM21, CYP20A1, CCDC69, CD68,
GBE1, COBLL1, WWP2, GDF15, SPAG16, TP53I3, ZNF394, COL6A3, CACNG3, ELP6, DOP1B, ANKH, ETS1, FRG1, LIMS1, FGF23, ERAP1, NIP7, TGFBR2, HGF, GFER, DELE1, ITPR2, GATA6, KIR2DL5A,
CST6, IL10RB, AEN, HIRA, RAI2, H4C1, PTPRH, XBP1, MTNR1A, EIF4E2, EPB41L4A, CNDP2, ADAMTS9, SPCS3, REL, YME1L1, MAP9, EIF3F, AVEN, SDF2L1, RGS7, IRAK1, LSR, RIC8A, SHBG,
CARS1, TMEM165, PPP2R2B, BCAP29, RPS6KA3, GALT, PLCL1, NUDT18, MRPL52, HLA-DQA1, ZC3HAV1, MTMR12, PPL, PCK2, ALG13, CASP8, MAPK9, INHBE, QRSL1, STK17B, ZIC3, PDCD1LG2
